Disease: Anterior pituitary agenesis
Species: Homo sapiens
Database: DisGeNET, all sources
UMLS: C4021249
Class: Finding

Score 0.1 to 0.3 (8):
- GATA6 (GATA binding protein 6)
- GLI2 (GLI family zinc finger 2)
- OTX2 (orthodenticle homeobox 2)
- POU1F1 (POU class 1 homeobox 1)
- PROP1 (PROP paired-like homeobox 1)
- SIX3 (SIX homeobox 3)
- HESX1 (HESX homeobox 1)
- LHX4 (LIM homeobox 4)
